Compound: ISOSTEVIOL
Species: Homo sapiens
Database: Probes & Drugs

Targets (4):
- CDC25B (cell division cycle 25B): biochemical pActivity 5.68
- F10 (coagulation factor X): biochemical pActivity 5.53
- PTPN1 (protein tyrosine phosphatase non-receptor type 1): biochemical pActivity 5.64
- PTPN2 (protein tyrosine phosphatase non-receptor type 2): biochemical pActivity 5.8
